Myeloid cell, Blood, Esophageal Squamous Cell Carcinoma
Homo sapiens, CellMarker 2.0

Cell Ontology: CL:0000763
Papers: Integrated single-cell transcriptome analysis reveals heterogeneity of esophageal squamous cell carcinoma microenvironment. Nature communications 2021 (PMID 34921160)
Tissue: Blood
Condition: Esophageal Squamous Cell Carcinoma

Marker genes (4):
- CD86 (CD86 molecule): experiment (PMID 34921160)
- FCGR3A (Fc gamma receptor IIIa): experiment (PMID 34921160)
- CD68 (CD68 molecule): experiment (PMID 34921160)
- LYZ (lysozyme): experiment (PMID 34921160)
